microRNA set: PPM1H
Species: Homo sapiens
Database: miEAA, miRTarBase mature

microRNAs (31):
hsa-miR-93-5p, hsa-miR-4736, hsa-miR-3928-3p, hsa-miR-7150, hsa-miR-30c-5p, hsa-miR-3665, hsa-miR-1-3p, hsa-miR-4695-3p, hsa-miR-4710, hsa-miR-125b-5p, hsa-miR-125a-3p, hsa-miR-1257, hsa-miR-513c-5p, hsa-miR-222-3p, hsa-miR-4476, hsa-miR-200b-3p, hsa-miR-4308, hsa-miR-3915, hsa-miR-6791-5p, hsa-miR-4763-3p, hsa-miR-6876-5p, hsa-miR-4292, hsa-miR-3179, hsa-miR-1207-5p, hsa-miR-6875-3p,
hsa-miR-670-5p, hsa-miR-514b-5p, hsa-miR-3202, hsa-miR-200c-3p, hsa-miR-335-5p, hsa-miR-429
